# ESRRA (estrogen related receptor alpha)

Organism: Homo sapiens
Source: ChEA3 tissue library, skin
Content: genes co-expressed with the factor in samples of this tissue

Co-expressed genes (300):
TMEM102, ARRDC1, PACSIN3, RPS6KA4, ELMO3, ADAM15, NAPRT, PTGES2, TRAF7, GIPC1, DNAJC5, PWWP2B, APH1A, NELFB, DVL1, RASSF7, CYC1, TMEM250, GUK1, TRABD, RNF126, SSH3, ZNF205, CAPN1, SLC66A2,
NSMF, PPP1R14B, ZNF787, STK11, CLUH, TMEM238, OPLAH, FBXW5, STUB1, CBLC, FPGS, HSF1, RPS6KA1, GNA15, GJB3, CEP170B, SCRIB, SERPINF2, SENP3, KLF16, PTPA, ISOC2, MDFI, BAK1, ATG4D,
MRPL41, AP1S1, DGKZ, GTPBP6, SLC25A39, RABL6, PKP3, GNB2, ARHGEF16, TBL3, MTA2, ALDH4A1, STXBP2, HOMER3, ARL6IP4, ZNHIT2, CHMP1A, EFNB1, RHOD, NFKBIL1, BBLN, TTLL12, SLC38A5, MIB2, AGPAT2,
RALY, ZMYND19, EPS8L2, PEX10, STARD3, SACK1H, DOHH, S100A14, RELL2, SLC2A4RG, EFHD2, MAPKAPK3, FKBP8, ARF5, DDRGK1, ZNF598, IRAK1, AGAP3, SH3BP1, YDJC, COPE, ENTPD6, YKT6, ERF, CSNK1G2,
TSPAN17, AXIN1, MVK, PPDPF, SLC33A2, TSSK6, C19orf33, TMEM129, ZNF524, HRAS, NHLRC1, ATXN7L3, MRPS34, SERINC2, RAB5IF, AAMP, RPS2P5, CHTF8, SOX15, GRK2, PPP1R16A, SBF1, GLTPD2, TMBIM1, CENPB,
ATAD3A, TSSC4, FURIN, MZT2B, CCNO, DUS3L, BCL2L1, CTB-60B18.23, FSCN1, TMEM259, IMPDH1, DDIT4, FAU, SDHAF1, SH3TC1, MFN2, SREBF1, MVD, ADRM1, MRPL23, CARD10, PFKL, IZUMO4, NDUFV1, OGDH,
PAQR4, TAF6L, ZNF653, AKT1, BORCS6, ARHGEF18, ITPK1, UBAC1, PITPNM1, PRELID1, PRRG2, CDC34, LAD1, TMEM141, AIFM3, CHLSN, TOLLIP, CD1D, DDR1, DEF6, KCTD5, LEMD2, GIT1, S100A16, KATNB1,
TSPO, TMUB1, TPD52L2, CCDC61, MRPL12, GALE, SMARCD2, SLC52A2, PRKCZ, B4GALT2, MICALL1, RBCK1, CORO1B, ZNF219, RNF167, COMTD1, CLTB, MACROD1, TRIP6, ST14, CNKSR1, TPRN, ZNF837, MAF1, TRAF4,
ATP13A2, SDC1, ZBTB22, METRN, ENDOG, SLC3A2, PEX5, ABHD16B, GALNT18, TSEN34, DDX54, SLX9, REXO1, GRK6, CLPTM1L, TSC22D4, SPATA2L, USF2, NHSL3, ZNF282, BAIAP2, ZBTB45, RAB35, ADAT3, PRR7,
INTS5, ECSIT, RP11-80H5.5, R3HDM4, IRX4, ENTR1, MID1IP1, EPHB4, HCG4, TSR3, POLDIP2, AHCY, HSPBP1, KDF1, CDC37, MGAT4B, ZNF777, MYC, DUS1L, BCR, RPL18, AP1B1, FBXL6, PICK1, ARAP1,
ETNK2, FZR1, RAB1B, SEMA3F, CITED4, TRADD, FLII, DPP3, SLC27A4, F12, MAP2K2, PPP6R1, MINK1, TUFM, ABHD17A, TMEM63B, SCAND1, HGS, ARTN, SGTA, STRN4, MRPL4, TNFSF9, SPINT1, NUBP2,
MOB2, CES2, INO80E, CHCHD10, LYPLA2, OGFR, NADK, VPS51, MIGA2, CPTP, RHOT2, ILRUN, PHLDA3, LSM4, UBE2M, AGRN, SLC25A10, DNAJB2, SRMS, PFDN6, WASH7P, CSK, MAP7D1, DAB2IP, RTN4R
